Organism: Homo sapiens
Source: miEAA, miRPathDB GO Molecular function mature

microRNAs (1):
- hsa-miR-6835-3p

microRNA set: anion:anion antiporter activity
